Organism: Homo sapiens
Source: miEAA, HMDD precursor

microRNAs (1):
hsa-mir-30a

microRNA set: Hidradenitis Suppurativa
